methylmalonic aciduria and homocystinuria type cblG
Caenorhabditis elegans, Alliance of Genome Resources disease annotations

A methylmalonic acidemia that is characterized by megaloblastic anemia, lethargy, failure to thrive, developmental delay, intellectual deficit and seizures, has material basis in homozygous or compound heterozygous mutation in the MTR gene on chromosome 1q43 that causes an inborn error of vitamin B12 metabolism.

Identifier: DOID:0050733
Parent terms: is a Methylmalonic Aciduria and Homocystinuria; is a amino acid metabolic disorder
Evidence codes: IEA electronic annotation

Associated genes (1):
- metr-1 (putative methionine synthase): implicated via orthology, IEA based on MTR (Hsa)
